# PC(20:5(5Z,8Z,11Z,14Z,17Z)/18:2(9Z,12Z))

Organism: Homo sapiens
Source: Harmonizome dataset HMDB Metabolites of Enzymes
Set type: metabolite
Association: protein-metabolite associations by manual literature curation
Measurement: association by literature curation

Genes (77):
- ABCB4 (ATP binding cassette subfamily B member 4)
- APOA5 (apolipoprotein A5)
- ARFGAP1 (ARF GTPase activating protein 1)
- ATP10A (ATPase phospholipid transporting 10A (putative))
- ATP10B (ATPase phospholipid transporting 10B (putative))
- ATP10D (ATPase phospholipid transporting 10D (putative))
- ATP11A (ATPase phospholipid transporting 11A)
- ATP11B (ATPase phospholipid transporting 11B (putative))
- ATP11C (ATPase phospholipid transporting 11C (ATP11C blood group))
- ATP8A1 (ATPase phospholipid transporting 8A1)
- ATP8A2 (ATPase phospholipid transporting 8A2)
- ATP8B1 (ATPase phospholipid transporting 8B1)
- ATP8B2 (ATPase phospholipid transporting 8B2)
- ATP8B3 (ATPase phospholipid transporting 8B3)
- ATP8B4 (ATPase phospholipid transporting 8B4 (putative))
- ATP9A (ATPase phospholipid transporting 9A)
- BDH1 (3-hydroxybutyrate dehydrogenase 1)
- CEPT1 (choline/ethanolamine phosphotransferase 1)
- CHKA (choline kinase alpha)
- CHPT1 (choline phosphotransferase 1)
- CLC (Charcot-Leyden crystal galectin)
- LCAT (lecithin-cholesterol acyltransferase)
- LPCAT1 (lysophosphatidylcholine acyltransferase 1)
- LPCAT2 (lysophosphatidylcholine acyltransferase 2)
- LPCAT3 (lysophosphatidylcholine acyltransferase 3)
- LRAT (lecithin retinol acyltransferase)
- LYPLA1 (lysophospholipase 1)
- LYPLA2 (lysophospholipase 2)
- MOGAT2 (monoacylglycerol O-acyltransferase 2)
- PCTP (phosphatidylcholine transfer protein)
- PCYT1A (phosphate cytidylyltransferase 1A, choline)
- PCYT1B (phosphate cytidylyltransferase 1B, choline)
- PEBP1 (phosphatidylethanolamine binding protein 1)
- PEBP4 (phosphatidylethanolamine binding protein 4)
- PEMT (phosphatidylethanolamine N-methyltransferase)
- PITPNA (phosphatidylinositol transfer protein alpha)
- PITPNB (phosphatidylinositol transfer protein beta)
- PITPNM1 (phosphatidylinositol transfer protein membrane associated 1)
- PITPNM2 (phosphatidylinositol transfer protein membrane associated 2)
- PITPNM3 (PITPNM family member 3)
- PLA2G10 (phospholipase A2 group X)
- PLA2G12A (phospholipase A2 group XIIA)
- PLA2G12B (phospholipase A2 group XIIB)
- PLA2G15 (phospholipase A2 group XV)
- PLA2G1B (phospholipase A2 group IB)
- PLA2G2A (phospholipase A2 group IIA)
- PLA2G2C (phospholipase A2 group IIC)
- PLA2G2D (phospholipase A2 group IID)
- PLA2G2E (phospholipase A2 group IIE)
- PLA2G2F (phospholipase A2 group IIF)
- PLA2G3 (phospholipase A2 group III)
- PLA2G4A (phospholipase A2 group IVA)
- PLA2G4B (phospholipase A2 group IVB)
- PLA2G4C (phospholipase A2 group IVC)
- PLA2G4D (phospholipase A2 group IVD)
- PLA2G4E (phospholipase A2 group IVE)
- PLA2G4F (phospholipase A2 group IVF)
- PLA2G5 (phospholipase A2 group V)
- PLA2G6 (phospholipase A2 group VI)
- PLB1 (phospholipase B1)
- PLCD3 (phospholipase C delta 3)
- PLD1 (phospholipase D1)
- PLD2 (phospholipase D2)
- PLD3 (phospholipase D family member 3)
- PLD4 (phospholipase D family member 4)
- PLD6 (phospholipase D family member 6)
- PLSCR1 (phospholipid scramblase 1)
- PLSCR2 (phospholipid scramblase 2)
- PLSCR3 (phospholipid scramblase 3)
- PLSCR4 (phospholipid scramblase 4)
- PLSCR5 (phospholipid scramblase family member 5)
- PLTP (phospholipid transfer protein)
- PNPLA6 (patatin like domain 6, lysophospholipase)
- PTDSS1 (phosphatidylserine synthase 1)
- SCGB1A1 (secretoglobin family 1A member 1)
- SGMS1 (sphingomyelin synthase 1)
- SGMS2 (sphingomyelin synthase 2)

Link: http://www.hmdb.ca/metabolites/HMDB08500
